spinal cord oligodendrocyte cell differentiation
Danio rerio, FishEnrichr library Phenotype GeneRIF

Set type: genes linked to the term through PubMed papers that mention both

Genes (12):
gle1 ihhb kif11 tcf3a leo1 fbxw7 lingo1b elocb hmgcs1 enpp2 pes1 tgfb1a
